Organism: Homo sapiens
Source: Enrichr library Rare Diseases GeneRIF ARCHS4 Predictions
Set type: genes associated with a disease
Resource: https://www.ncbi.nlm.nih.gov/gene/about-generif

Genes (200):
PLOD3, CAPNS2, KAT2A, POLR2A, GIT1, POM121, CABIN1, HSPB1, MFSD12, GRAMD4, KLHDC7B, SMARCD1, YBX1, UCN2, CIC, GANAB, C10orf90, TEKTIP1, INTS1, SNRNP70, ST3GAL4, SREBF2, ILF3, SERPINB13, RAI1,
TAF15, MED15, GRHL3, TP63, CX3CL1, INCENP, LZTS2, MTSS2, NCOR2, HNRNPA3, HMG20B, BTBD2, FAM167B, TTYH3, LMO2, RP11-325P15.1, MIA, TMPRSS11D, PPP6R1, HNRNPUL1, ITPKB, CHTF18, HHEX, DDX17, RUNX1,
CABLES1, CSTA, PLXNB1, MCAM, TMEM94, KHSRP, REPIN1, GNB1, TUBGCP6, LY6D, CALML5, SLC25A29, NECTIN1, TYR, PLEKHA4, HNRNPUL2, BCR, MPZ, VAT1, EGFL7, MLLT1, CCAR2, DCT, S100A1, DSC3,
SLC45A2, VGLL4, TFAP2A, TSSK1A, HMGB1P21, MAZ, TRIM28, FMN1, MMP17, H1-10, ABL1, DAB2IP, CDK2, SRRM2, KCNAB2, PRRC2A, RNF220, FAM117A, TACSTD2, PLXNA1, RPS6, NOTCH1, RCC2, PTPRS, TBC1D16,
ACSS1, PTPN23, VANGL2, NOP53, MELTF, PMEL, MLC1, ACAP3, MEGF8, HR, CLIP2, CD34, KDM3B, MDFI, CHRNA10, EFS, MAP3K6, RP11-611O2.2, MLANA, CSPG4, DVL3, RPL9P8, GBP6, MYO18A, IGSF8,
MITF, CHD4, PABPC1, EMID1, VARS1, CPSF1, TOP2B, DDR1, GOLGA8N, FUS, SF3A2, LDB1, PLCH2, SLC24A5, GPR143, APOD, ARHGEF2, JUP, DUOXA1, TRIM29, PRSS57, OCA2, KIT, CERKL, CDK18,
CDK6, FBXL19, RALGDS, ATN1, SF1, SCRIB, PTPRU, ANP32B, B4GALNT4, FOXN1, RUSF1, SDC3, COL22A1, SELENON, EP400, LZTS1, ATXN2L, MACROH2A1, STAC2, ZC3H7B, APP, EPHB3, SBF1, CPXM1, SYNGAP1,
EEF1G, TNRC18, IGSF3, NUMA1, PLXNB3, CLCN7, COL11A2, MAN2A2, BAHCC1, NOTCH3, ROPN1B, ST6GALNAC2, BIRC7, PRRC2B, SMARCC2, QARS, ZBTB12, TMPRSS11A, H1-0, CELSR2, TYRP1, TPT1, FRG2DP, PRKCSH, CADM4

Gene list: Benign eccrine spiradenoma
